Organism: Homo sapiens
Source: Enrichr library Rare Diseases AutoRIF Gene Lists
Set type: genes associated with a disease
Resource: https://amp.pharm.mssm.edu/geneshot/

Genes (103):
ABO, ACE, AGA, ALDH7A1, AMH, APOE, ARC, ARX, BAD, BAX, BCR, BLM, BRCA1, BRCA2, C2, C3, CAD, CASP3, CBLIF, CCR5, CD14, CD34, CD4, CDKL5, CHAT,
CIC, CRH, CRP, CYP3A4, DBP, EGFR, ERG, FAS, FBN1, FLNA, FMR1, FOS, FOXG1, FRY, GALE, GAN, GPI, HBA1, HLA-B, HP, IL10, IL6, ITCH, KCNQ1, KCNQ2,
KCNT1, KIT, KY, LARS1, MAK, MAL, MALL, MECP2, MLH1, MPO, MSC, MSH2, MSH6, MTOR, NAV1, NDP, NF1, PALM, PCDH19, PDF, PMS2, PNPO, POLE, POLK, POMC,
PRKN, PRRT2, PTEN, PTS, RAN, REN, RHO, SARS1, SCD, SCN1A, SCN2A, SCN8A, SELL, SHBG, SPTAN1, SRI, STAR, STXBP1, TG, TLE5, TNF, TP53, TRIO, TSC1, TSC2,
UBC, VHL, VIP

Gene set: West syndrome
